telomeric DNA-containing double minutes formation
Mus musculus, Gene Ontology annotations

A telomere maintenance process that results in the formation of small fragments of circular extrachromosomal DNA elements which contain telomeric DNA. It is speculated that telomeric DNA-containing double minutes are formed through a recombination event between the telomere and chromosome-internal TTAGGG-like sequences. Telomeric DNA-containing double minutes appear as two closely positioned dots in metaphase.

Identifier: GO:0061819
Synonyms: TDMs formation
Parent terms: is a telomere maintenance via recombination
Aspect: biological process
Evidence codes: IEA electronic annotation; IMP mutant phenotype; ISO sequence orthology

Genes annotated directly (2):
- Ercc1 (excision repair cross-complementing rodent repair deficiency, complementation group 1): involved in, IMP PMID:14690602; IEA; ISO
- Ercc4 (excision repair cross-complementing rodent repair deficiency, complementation group 4): involved in, IMP PMID:14690602; IEA; ISO

Complexes and other annotated entities (1):
- Ercc1-Xpf endonuclease complex: involved in, IMP PMID:14690602
